# induction of programmed cell death

Organism: Sus scrofa
Source: Gene Ontology annotations
Aspect: biological process
Evidence codes: IEA electronic annotation

A process which directly activates any of the steps required for programmed cell death.

Genes annotated directly (1):
- LAPTM5 (lysosomal protein transmembrane 5): involved in, IEA

Identifier: GO:0012502
Parent terms: is a positive regulation of programmed cell death
